Set: Fundus Dystrophy, Pseudoinflammatory, Of Sorsby
Species: Homo sapiens
Database: Harmonizome dataset DisGeNET Gene-Disease Associations
Link: https://www.disgenet.org/browser/0/1/0/C1850938
Set type: disease
Association: gene-disease associations curated from genetic association studies
Measurement: genetic association by data aggregation from genome-wide association and other genetic association studies

Genes (15):
- MFRP (membrane frizzled-related protein)
- TIMP3 (TIMP metallopeptidase inhibitor 3)
- ATP6V1H (ATPase H+ transporting V1 subunit H)
- SMS (spermine synthase)
- ELN (elastin)
- MMP2 (matrix metallopeptidase 2)
- VEGFA (vascular endothelial growth factor A)
- BEST1 (bestrophin 1)
- FGF2 (fibroblast growth factor 2)
- SYN3 (synapsin III)
- EFEMP1 (EGF-like fibulin extracellular matrix protein 1)
- C1QTNF5 (C1q and TNF related 5)
- TIMP1 (TIMP metallopeptidase inhibitor 1)
- RPE (ribulose-5-phosphate-3-epimerase)
- KDR (kinase insert domain receptor)
